Organism: Homo sapiens
Source: Harmonizome dataset HumanCyc Pathways
Set type: pathway
Association: protein-pathway associations from curated pathways
Measurement: association by literature curation

Genes (20):
- INPP5D (inositol polyphosphate-5-phosphatase D)
- PTEN (phosphatase and tensin homolog)
- INPP1 (inositol polyphosphate-1-phosphatase)
- IMPA1 (inositol monophosphatase 1)
- IMPA2 (inositol monophosphatase 2)
- MINPP1 (multiple inositol-polyphosphate phosphatase 1)
- INPP5J (inositol polyphosphate-5-phosphatase J)
- INPP5K (inositol polyphosphate-5-phosphatase K)
- ITPKC (inositol-trisphosphate 3-kinase C)
- SYNJ1 (synaptojanin 1)
- IPMK (inositol polyphosphate multikinase)
- SYNJ2 (synaptojanin 2)
- ITPKA (inositol-trisphosphate 3-kinase A)
- OCRL (OCRL inositol polyphosphate-5-phosphatase)
- INPP5B (inositol polyphosphate-5-phosphatase B)
- INPP5F (inositol polyphosphate-5-phosphatase F)
- BPNT2 (3'(2'), 5'-bisphosphate nucleotidase 2)
- ITPKB (inositol-trisphosphate 3-kinase B)
- INPP5A (inositol polyphosphate-5-phosphatase A)
- INPPL1 (inositol polyphosphate phosphatase like 1)

Gene list: superpathway of D-myo-inositol (1,4,5)-trisphosphate metabolism
Link: http://humancyc.org/HUMAN/NEW-IMAGE?type=PATHWAY&object=PWY-6358
